# ZNF131

Organism: Homo sapiens
Source: miEAA, NPInter mature

microRNAs (45):
hsa-miR-106a-3p, hsa-miR-106b-3p, hsa-miR-10a-3p, hsa-miR-10b-3p, hsa-miR-1258, hsa-miR-1285-3p, hsa-miR-1305, hsa-miR-130a-3p, hsa-miR-130b-3p, hsa-miR-133a-3p, hsa-miR-133b, hsa-miR-149-3p, hsa-miR-181a-3p, hsa-miR-20b-3p, hsa-miR-223-3p, hsa-miR-299-3p, hsa-miR-301a-3p, hsa-miR-301b-3p, hsa-miR-302a-3p, hsa-miR-302b-3p, hsa-miR-302d-3p, hsa-miR-302e, hsa-miR-33a-3p, hsa-miR-3529-5p, hsa-miR-3666,
hsa-miR-372-3p, hsa-miR-373-3p, hsa-miR-377-3p, hsa-miR-379-3p, hsa-miR-4261, hsa-miR-4278, hsa-miR-4295, hsa-miR-454-3p, hsa-miR-503-3p, hsa-miR-519d-3p, hsa-miR-520a-5p, hsa-miR-520b-3p, hsa-miR-520c-3p, hsa-miR-520d-5p, hsa-miR-520e-3p, hsa-miR-526b-3p, hsa-miR-758-3p, hsa-miR-9-3p, hsa-miR-93-3p, hsa-miR-95-3p
